# negative regulation of proteolysis

Organism: Sus scrofa
Source: Gene Ontology annotations
Aspect: biological process
Evidence codes: IBA biological aspect of ancestor; IEA electronic annotation; ISS sequence or structural similarity

Any process that stops, prevents, or reduces the frequency, rate or extent of the hydrolysis of a peptide bond or bonds within a protein.

Genes annotated directly (1):
- BAG6 (BAG cochaperone 6): involved in, IEA; ISS

Genes annotated directly: involved in, IEA (10):
CSTB, F2, HDAC6, KNG1, NR1H3, PLAT, SERPINE1, SERPINE2, TM4SF20, VTN

Genes annotated directly: involved in, IBA (4):
LOC146405819, SPINK14, SPINK9, SPINK7

Further genes annotated to more specific terms (13):
PTPN3, CHAC1, ACP4, TIMP3, THBS1, LOC110261265, CTSZ, TMEM98, TIMP4, LRRK2, GAS1, IL10, TIMP1

Identifier: GO:0045861
Synonyms: down regulation of proteolysis; down-regulation of proteolysis; downregulation of proteolysis; negative regulation of peptidolysis
Parent terms: is a regulation of proteolysis; is a negative regulation of protein metabolic process
Regulates: negatively regulates proteolysis
Child terms with annotated genes: negative regulation of peptidase activity (1); negative regulation of protein processing (9); negative regulation of membrane protein ectodomain proteolysis (6)
